hsa-miR-3174
Homo sapiens, Harmonizome dataset TargetScan Predicted Conserved microRNA Targets

Link: http://www.targetscan.org/cgi-bin/targetscan/vert_70/targetscan.cgi?mirg=hsa-miR-3174
Set type: microRNA
Association: target gene-microRNA associations predicted using conserved miRNA seed sequences
Measurement: association by computational motif search

Genes (111):
CHCHD3, KANSL1, PLCL2, RTKN2, FOXO1, CHRNA7, CHRFAM7A, HIPK3, GUF1, CSNK1A1, TMCC1, PMP22, KLC1, FOXN3, EPC2, HUWE1, APPL2, DDX42, CDS2, HMGB1, CD28, MAP2K4, CMTR1, CCDC178, SH3GLB2,
NXT2, WBP1L, DNAJA1, RBFOX2, SORCS1, CPA4, HEPHL1, LYPLA2, FSTL4, TBKBP1, TSHZ2, AFAP1L1, SUFU, NIPA2, MAPRE1, MYO18A, LRP4, KDM7A, TMEM151B, FAM219A, MEIS2, NBEA, KCNS2, NFKBIZ, EPB41L5,
DRP2, EFNA4, MANEAL, TMEM121B, CUL3, HS6ST3, HIPK1, PPP2R2C, EPHA7, TRPM7, TBL1X, SERPINE1, RNGTT, GABBR2, NCBP3, ARHGAP19, REEP1, MLLT6, HOXB6, PBX1, CELF3, MAB21L3, CREB3L1, GPR180, ZNHIT6,
PHF19, GMPR2, TTYH3, PI4KB, JPH4, FBRS, PURB, VMA21, USP7, ULK2, GREM1, HNRNPA3, NFAT5, GPCPD1, CDK6, ATP2B2, LIF, PALM2AKAP2, ZMAT3, TBC1D20, STK40, TMEM178B, GPAM, LSAMP, VANGL2,
MAP3K9, MASP1, AGPAT3, NXF1, INO80D, DDHD1, IPO9, CAMTA1, ETV1, SOX12, GDF11
